# importin-alpha family protein binding (GO:0061676)

Organism: Mus musculus
Source: miEAA, GO Annotations indirect mature

microRNAs (19):
- mmu-miR-758-3p
- mmu-miR-335-3p
- mmu-miR-3076-3p
- mmu-miR-761
- mmu-miR-3100-3p
- mmu-miR-3475-3p
- mmu-miR-149-5p
- mmu-miR-3971
- mmu-miR-3471
- mmu-miR-297a-5p
- mmu-miR-15a-5p
- mmu-miR-214-3p
- mmu-miR-335-5p
- mmu-miR-17-5p
- mmu-miR-331-3p
- mmu-miR-26a-5p
- mmu-miR-301b-3p
- mmu-miR-692
- mmu-miR-129-5p
